Organism: Mus musculus
Source: CellMarker 2.0
Tissue: Spinal cord
Condition: normal

Marker genes (10):
- Ccr6 (C-C motif chemokine receptor 6): experiment (PMID 34873037)
- Cish (cytokine inducible SH2-containing protein): experiment (PMID 34873037)
- Fosl2 (fos-like antigen 2): experiment (PMID 34873037)
- Hk2 (hexokinase 2): experiment (PMID 34873037)
- Il17f (interleukin 17F): experiment (PMID 34873037)
- Irf4 (interferon regulatory factor 4): experiment (PMID 34873037)
- Rbpj (recombination signal binding protein for immunoglobulin kappa J region): experiment (PMID 34873037)
- Rora (RAR-related orphan receptor alpha): experiment (PMID 34873037)
- Rorc (RAR-related orphan receptor gamma): experiment (PMID 34873037)
- Tmem176a (transmembrane protein 176A): experiment (PMID 34873037)

Cell type: T helper 17(Th17) cell, Spinal cord
Cell Ontology: CL:0000899
Papers: TNF plays a crucial role in inflammation by signaling via T cell TNFR2. Proceedings of the National Academy of Sciences of the United States of America 2021 (PMID 34873037)
